Transcription factor: ZNF783 (zinc finger protein 783)
Species: Homo sapiens
Database: ChEA3 tissue library, pancreas
Content: genes co-expressed with the factor in samples of this tissue

Co-expressed genes (300):
RP4-800G7.2, MROH1, ZNF517, SNRNP70, CLASRP, KMT2B, SLC26A6, FHIP2B, ZMIZ2, SH2B1, HDAC10, KIFC2, TMEM259, ANAPC2, LRRC14, IDUA, NRBP2, KAT2A, FCHSD1, SIN3B, DHX34, LY6G5B, DUS1L, SNAPC4, UCKL1,
RNF207, MIGA2, WASH2P, AHSA2P, CICP14, WASH6P, CAPN10, LPIN3, MAU2, ZNF276, CENPT, TEPSIN, ZBTB48, AGAP3, DTX2P1, MAN2C1, TYK2, GLI4, PABPC1L, ZGPAT, PPIL2, CCNL2, TAFAZZIN, TBC1D17, INTS11,
ENGASE, EML3, ZNF335, HGS, DENND4B, MRI1, ZNF316, RHOT2, ZNF707, MTA1, AGAP6, AC093838.4, MZF1, PKD1P6, TUBGCP6, AGAP4, NAT9, NPEPL1, TRMT1, TNFRSF25, AGAP5, JMJD7-PLA2G4B, AFG3L1P, NSUN5P1, CCDC57,
DENND6B, CLK2, DCAF15, CPSF1, FASTK, MAPK8IP3, ZDHHC8, DGKQ, AP1G2, ANKMY1, FLYWCH1, CDK5RAP3, LCAT, PCED1A, STK11IP, RP11-274B21.3, ATG4B, LENG8, ANKRD13D, TRPV1, TRMT2A, INO80E, INPP5E, ZFTRAF1, STAG3L1,
D2HGDH, NFATC2IP, ARFGAP1, CPT1B, RECQL5, DDX51, EME2, PACS2, PNKP, UBALD1, PIDD1, TSC2, TSNARE1, TOP3B, LIME1, JRK, RDH13, ABCC10, POLM, PILRB, DGCR8, AP000347.2, CLCN7, PICK1, SPPL2B,
SGSM2, GGA1, RRN3P3, BRF1, STK25, C1orf159, E4F1, ZNF692, SELENOO, APBB3, IRF3, MNT, LZTR1, ATAD3B, WASH7P, DPH7, TMEM198B, NPIPA1, STK36, ING5, MAP2K7, DOCK6, PHYKPL, NEK8, TRMU,
SPDYE10, GIGYF1, MIB2, SIRT7, ALS2CL, CHKB, MTG2, FAM156A, FAAP100, SPATA20, THBS3, YJU2B, SH3GLB2, UNKL, CDK3, ARRDC1, RP11-274B21.4, RP11-291L22.9, PPP1R12C, SPRN, CDK10, RHBDF2, RTEL1-TNFRSF6B, PLEKHM1P1, NEURL4,
AGER, HDAC7, ATG16L2, REXO1, MC1R, NDOR1, SPDYE3, GTF2IRD1, PLXNA3, SLC8B1, SH3GL1P3, KRI1, CC2D1A, LZTS2, RAB40C, CCDC142, EGFL8, XRCC3, ENOSF1, ANKS3, TRPM4, CEP164, AC145212.2, CUL9, INO80B,
PLA2G6, RP11-252A24.2, ATP13A1, PROSER3, RABL2A, RNF31, GSDMD, LRSAM1, KLHDC4, CROCC, MYL5, NUTM2G, TRABD, KHDC4, BRAT1, KLHL17, SLC27A1, TMEM44, ATXN2L, ARHGEF1, AP5Z1, GATD1, ADAMTS13, AC007000.10, ANKZF1,
RFNG, ZNF500, STAT6, SLC23A3, ACIN1, PMS2P3, STAG3L3, SCNN1D, TAF1C, STAG3L5P, RP11-949J7.8, FAM193B, NBPF15, SLC12A9, FBF1, CACTIN, FBXL8, RABEP2, XAB2, KMT5C, RGL2, WASH3P, EDC4, PLEKHH3, P2RY11,
ULK3, YJEFN3, POLRMT, TUBA3D, POLR2J3, SYMPK, ZBTB12BP, FBXL6, ZNF205, TTLL3, MED15, WDR81, DNAH1, ABHD17A, ZACN, TRIM11, ANGPTL8, PPP1R16A, PLXNB1, NEIL1, NPIPB5, FAM156B, SSH3, SLC39A13, RHPN1,
IL17RC, PI4KAP2, SPSB3, SPDYE16, IGHMBP2, CDC37, PRKD2, MYO18A, MICALL2, ECHDC2, CYBC1, CCDC9, CTC-250P20.2, FDPSP7, USP36, PLD2, SDHAP1, ACCS, SAMD10, ACAP3, GOLGA8B, NUMA1, OGFR, AGAP9, AKAP8L
